Organism: Homo sapiens
Source: GenCC gene-disease validity submissions

Genes (3):
- FAT1 (FAT atypical cadherin 1): strong (autosomal recessive, ClinGen) PMID:12724416 PMID:26905694
- SYNPO (synaptopodin): limited (autosomal dominant, ClinGen) PMID:15841212 PMID:16628251
- RCAN1 (regulator of calcineurin 1): moderate (autosomal dominant, PanelApp Australia) PMID:33863784

Disease: focal segmental glomerulosclerosis
Identifier: MONDO:0100313
